# SUM-52PE

Organism: Homo sapiens
Source: Enrichr library DepMap CRISPR GeneDependency CellLines 2023
Set type: genes whose CRISPR knockout reduces the fitness of a cancer cell line
Resource: https://depmap.org/

Genes (228):
ABHD11 ABHD17A AKT1 ALG10B AMBRA1 AMY2A APOOL ARL4D ARPC2 ASCC3 ATF7 ATG101 ATG3 ATP23 ATP5MG ATXN2 BAP1 BIRC6 BOLA3 BRAP BRMS1 C1orf162 C2orf68 CCDC51 CDC42EP2
CFB CHKA CIMAP3 CITED4 CKS2 CNIH4 COIL CRB2 CRP CSH2 CYP27B1 CYP4F11 DDA1 DEFB129 DLG5 DNAJC30 DROSHA DUSP28 E2F1 EIF5B EP300 EPG5 EPOP EXOC2 FAM229A
FAM50A FAR2 FBLIM1 FBXO7 FBXW9 FERMT2 FGD5 FGFR2 FLII FOXA1 FPGS GART GATA3 GCN1 GJA3 GNG5 GOLGA6L6 GOLGA8R GOT2 GPAT2 GRM2 GTPBP3 H4C7 HAP1 HDAC7
HNRNPA1 HOXD9 HSD11B1 IER5L IP6K3 IPPK ISCA1 ITGB5 JMJD6 KANK3 KCNA10 KDM5A KEAP1 KIF18B KLHL11 KMT2D KRTAP10-9 KRTAP4-3 KRTAP4-8 KRTAP4-9 LLPH LSM12 MAF1 MAP1LC3B MAP3K11
MARCHF5 MARCHF9 MED10 MED19 MLX MREG MROH7 MRPL11 MRPL24 MRPS27 MRPS9 MT1G MXRA7 MYF6 MYO18A NAMPT NASP NEUROG3 NFKBIE NFRKB NIBAN3 NPB NPHS2 NPM3 NR1H4
NUFIP2 NUP58 NUTM2A OR10G8 OR2B2 OR4C46 OR4K1 OR4N2 OR5A2 PAK2 PAQR6 PCDHB2 PDXP PHF12 PIK3CA PIK3R4 POLR3D POM121 PPP1R3E PRAMEF18 PRRT1 PSMF1 PSTK PTPN1 PTPN2
RAB10 RAB3A RAB43 RASSF4 RB1CC1 RBM12 RBM33 RELA RGPD4 RRAGA RUNDC3A SBK2 SCG5 SDHAF2 SELENOH SESN2 SETD5 SH3BP5L SINHCAF SLC25A20 SLC25A24 SLC25A5 SLC2A1 SLC7A5 SLX9
SMAD6 SMIM3 SNX21 SRSF9 STAC2 STK3 STX4 STXBP3 SULT1A1 SUZ12 SYT12 TACC3 TAF6L TALDO1 TBL1XR1 TFG TGFB1I1 TLN1 TM2D2 TMEM11 TMEM151A TMEM167A TMEM181 TNPO1 TOMM70
TRAF2 TRIM9 TSPYL5 TUFM TUSC2 TXNL1 TXNRD1 UBA6 UBB UBE2H UBIAD1 UBL4B UBR5 UMOD UNC50 USE1 UXS1 VPS36 WASF2 WASHC2C WDR26 WWTR1 XYLT2 ZBTB7A ZC3H13
ZNF106 ZNF273 ZSCAN20
